RITLECITINIB
Homo sapiens, Harmonizome dataset DGIdb Drug Targets 2026

Link: https://dgidb.org/results?searchType=drug&searchTerms=RITLECITINIB
Set type: drug
Association: protein-drug associations by data aggregation and curation
Measurement: association by data aggregation

Genes (7):
TXK, TEC, BMX, JAK3, ITK, JAK1, BTK
